Relations of Homo sapiens SPTB in MSigDB transcription factor motif sets, through Pathway Commons

SPTB has its expression controlled by ALX1; E2F1; E2F4; EGR1; EGR2; EGR3; EGR4; FOXL1; GTF3A; HSF2; LMO2; MEF2A; MEIS1; MSX1; MYOD1; MYOG; PAX4; POU1F1; POU3F2; RB1; REL; RELA; RXRB; SP1; TBP.
SPTB has its expression controlled by TCF3; TEAD1; TFDP1; TFDP2; TRAF4; ZBTB18; ZHX2.